Organism: Homo sapiens
Source: Harmonizome dataset HMDB Metabolites of Enzymes
Set type: metabolite
Association: protein-metabolite associations by manual literature curation
Measurement: association by literature curation

Genes (80):
- ACAP1 (ArfGAP with coiled-coil, ankyrin repeat and PH domains 1)
- ASAP1 (ArfGAP with SH3 domain, ankyrin repeat and PH domain 1)
- ATP10A (ATPase phospholipid transporting 10A (putative))
- ATP10B (ATPase phospholipid transporting 10B (putative))
- ATP10D (ATPase phospholipid transporting 10D (putative))
- ATP11A (ATPase phospholipid transporting 11A)
- ATP11B (ATPase phospholipid transporting 11B (putative))
- ATP11C (ATPase phospholipid transporting 11C (ATP11C blood group))
- ATP8A1 (ATPase phospholipid transporting 8A1)
- ATP8A2 (ATPase phospholipid transporting 8A2)
- ATP8B1 (ATPase phospholipid transporting 8B1)
- ATP8B2 (ATPase phospholipid transporting 8B2)
- ATP8B3 (ATPase phospholipid transporting 8B3)
- ATP8B4 (ATPase phospholipid transporting 8B4 (putative))
- ATP9A (ATPase phospholipid transporting 9A)
- CAVIN2 (caveolae associated protein 2)
- INPP5D (inositol polyphosphate-5-phosphatase D)
- INPPL1 (inositol polyphosphate phosphatase like 1)
- PIGA (phosphatidylinositol glycan anchor biosynthesis class A)
- PIGB (phosphatidylinositol glycan anchor biosynthesis class B)
- PIGC (phosphatidylinositol glycan anchor biosynthesis class C)
- PIGF (phosphatidylinositol glycan anchor biosynthesis class F)
- PIGG (phosphatidylinositol glycan anchor biosynthesis class G (EMM blood group))
- PIGH (phosphatidylinositol glycan anchor biosynthesis class H)
- PIGL (phosphatidylinositol glycan anchor biosynthesis class L)
- PIGM (phosphatidylinositol glycan anchor biosynthesis class M)
- PIGN (phosphatidylinositol glycan anchor biosynthesis class N)
- PIGO (phosphatidylinositol glycan anchor biosynthesis class O)
- PIGQ (phosphatidylinositol glycan anchor biosynthesis class Q)
- PIGS (phosphatidylinositol glycan anchor biosynthesis class S)
- PIGT (phosphatidylinositol glycan anchor biosynthesis class T)
- PIGU (phosphatidylinositol glycan anchor biosynthesis class U)
- PIGV (phosphatidylinositol glycan anchor biosynthesis class V)
- PIGW (phosphatidylinositol glycan anchor biosynthesis class W)
- PIGX (phosphatidylinositol glycan anchor biosynthesis class X)
- PIGY (phosphatidylinositol glycan anchor biosynthesis class Y)
- PIGZ (phosphatidylinositol glycan anchor biosynthesis class Z (Gwada blood group))
- PIK3C3 (phosphatidylinositol 3-kinase catalytic subunit type 3)
- PIK3CA (phosphatidylinositol-4,5-bisphosphate 3-kinase catalytic subunit alpha)
- PIK3CB (phosphatidylinositol-4,5-bisphosphate 3-kinase catalytic subunit beta)
- PIK3CD (phosphatidylinositol-4,5-bisphosphate 3-kinase catalytic subunit delta)
- PIK3CG (phosphatidylinositol-4,5-bisphosphate 3-kinase catalytic subunit gamma)
- PIP4P1 (phosphatidylinositol-4,5-bisphosphate 4-phosphatase 1)
- PIP4P2 (phosphatidylinositol-4,5-bisphosphate 4-phosphatase 2)
- PISD (phosphatidylserine decarboxylase)
- PITPNA (phosphatidylinositol transfer protein alpha)
- PITPNB (phosphatidylinositol transfer protein beta)
- PITPNC1 (phosphatidylinositol transfer protein cytoplasmic 1)
- PITPNM1 (phosphatidylinositol transfer protein membrane associated 1)
- PITPNM2 (phosphatidylinositol transfer protein membrane associated 2)
- PITPNM3 (PITPNM family member 3)
- PLA1A (phospholipase A1 member A)
- PLCB1 (phospholipase C beta 1)
- PLCB2 (phospholipase C beta 2)
- PLCB3 (phospholipase C beta 3)
- PLCB4 (phospholipase C beta 4)
- PLCD1 (phospholipase C delta 1)
- PLCD3 (phospholipase C delta 3)
- PLCD4 (phospholipase C delta 4)
- PLCE1 (phospholipase C epsilon 1)
- PLCG1 (phospholipase C gamma 1)
- PLCG2 (phospholipase C gamma 2)
- PLCH1 (phospholipase C eta 1)
- PLCH2 (phospholipase C eta 2)
- PLCXD1 (phosphatidylinositol specific phospholipase C X domain containing 1)
- PLCXD2 (phosphatidylinositol specific phospholipase C X domain containing 2)
- PLCXD3 (phosphatidylinositol specific phospholipase C X domain containing 3)
- PLCZ1 (phospholipase C zeta 1)
- PLEKHA8 (pleckstrin homology domain containing A8)
- PLSCR1 (phospholipid scramblase 1)
- PLSCR2 (phospholipid scramblase 2)
- PLSCR3 (phospholipid scramblase 3)
- PLSCR4 (phospholipid scramblase 4)
- PLSCR5 (phospholipid scramblase family member 5)
- PLTP (phospholipid transfer protein)
- PREX1 (phosphatidylinositol-3,4,5-trisphosphate dependent Rac exchange factor 1)
- PTDSS1 (phosphatidylserine synthase 1)
- PTDSS2 (phosphatidylserine synthase 2)
- PTEN (phosphatase and tensin homolog)
- TPTE2 (transmembrane phosphoinositide 3-phosphatase and tensin homolog 2)

Gene set: PIP2(18:3(9Z,12Z,15Z)/18:1(11Z))
Link: http://www.hmdb.ca/metabolites/HMDB10112
